# stromule

Organism: Homo sapiens
Source: Harmonizome dataset COMPARTMENTS Text-mining Protein Localization Evidence Scores
Set type: cellular component
Association: protein-cellular component associations from automated text-mining of biomedical literature
Measurement: association by text-mining

Thin filamentous structure extending from the surface of all plastid types examined so far, including chloroplast, proplastid, etioplast, leucoplast, amyloplast, and chromoplast. In general, stromules are more abundant in tissues containing non-green plastids, and in cells containing smaller plastids. The primary function of stromules is still unresolved, although the presence of stromules markedly increases the plastid surface area, potentially increasing transport to and from the cytosol. Other functions of stromules, such as transfer of macromolecules between plastids and starch granule formation in cereal endosperm, may be restricted to particular tissues and cell types. (Gene Ontology, GO_0010319)

Genes (9):
IMPACT GGPS1 FDPS PGM1 TFPI TOMM20 HK1 GOT1 GOT2
